Gene list: 500 genes down-regulated by SARS-CoV-2 in mouse Kidney cells at 7 dpi from GSE162113
Species: Mus musculus
Database: Enrichr library COVID-19 Related Gene Sets 2021
Study: GSE162113
Set type: gene sets from coronavirus studies: infection signatures, host interactors and screen hits
Resource: https://maayanlab.cloud/covid19/

Genes (439):
Dctpp1, E2f5, Ginm1, Pomp, Snrpd2, Uqcc2, Snrnp25, Ndufb8, Tuba1c, Fkbp4, Uqcrc2, Cct5, Mrfap1, Ndufb11, Bad, Fam151a, Nenf, Nsdhl, Naa38, Mydgf, Sptssa, Lnpep, Pex7, Slc10a2, Nudt2,
Chid1, Selenoh, Amd1, Mdh1, Pin1, Ost4, Cmpk1, Uxs1, Sf3b5, Ap2s1, Atg10, Selenok, Tbca, Ndufa2, Ptges2, Gna14, Srp14, Glod4, Thyn1, Cpq, Crym, Ugt3a2, Mrpl12, Polr1d, Fbxo40,
Psmb4, Pknox1, Rnf5, Ndufa3, Tpi1, Ndufb6, Arl1, Dpm3, Ssr2, Prdx1, Pet100, Hmox1, Saraf, Tinag, Insc, Chchd1, Ssu72, Cox7b, Qprt, Fabp7, Spr, Stoml2, Ndufa12, Leprot, Hsp90aa1,
Gabarap, Bod1, Vmp1, Mrps24, Henmt1, Selenof, Rps20, Tmem208, Cuta, Chchd4, Lamtor1, Abcg2, Commd2, Tm2d2, Bud31, Atp6v1f, Timm50, Mrpl20, Mkrn2os, Xrcc5, Samd9l, Fastkd2, Ormdl1, Smpdl3a, Coxfa4,
Fbxl4, Mrps14, Ndufa9, Elp5, Sf3b6, Thap4, Ctsd, Smim7, Mrps16, Cox7a2, Nudt14, Pih1d1, Copz1, Mrps11, Ube2e1, Ndufaf3, Psmb7, Tmem128, Mrrf, Mrpl17, Cyb561d2, Ssr4, Spink1, Chchd6, Tpk1,
Cfap36, Ubl5, Ndufaf2, Pigf, Galk2, Magoh, Spg21, Them4, Ndufc2, Nudt1, Calm1, Erich4, Cox6b1, Cetn2, Commd3, Mrpl35, Pno1, Commd4, Rpl39, Tomm22, Trappc2l, Tmem205, Cacybp, Polr2i, Ndufb9,
Msantd4, Rnaseh2b, Nedd8, Nphp1, Nsmce1, Pdia6, Dera, Rsu1, Dhrs7b, Fkbp11, Acat1, Tm2d3, Hsbp1, Mff, Xpnpep2, Pnp, Fis1, Spcs1, Pdia5, Rab1b, Cox6c, Eef1e1, Uba6, Pgp, Mrpl34,
Jtb, Anapc13, Rpl27a, Coa6, Ran, Atp6v1c1, Psmd10, Tmed3, Pfdn1, Ndufb5, Pole4, Slc46a1, Grpel1, Ak1, Timm8b, Rpl18a, Tmed9, Ptp4a2, Nxt2, Eloc, Spp2, Lyrm4, Rpe, Adgrg4, Sult1c2,
Bola1, Mtx2, Dynlt3, Gtf2h5, Aurkaip1, Hsf2bp, Mrps28, Ccnc, Trdmt1, Ndufs4, Ncbp1, Tpmt, Cnbp, Cldn10, Uqcr10, Ormdl2, Timm17b, Olfm3, Chchd3, Ppp6c, Prelid1, Mipep, Nme1, Rhoc, Cox16,
Serp1, Sumo3, Farsb, Ckb, Rpn1, Cox8a, Oard1, Romo1, Cfdp1, Mrpl57, Gng11, Commd1, Cox7a1, Chmp5, Bloc1s5, Cnpy2, Scrn3, Snrpd1, Fam220a, Dynlrb1, Snrnp27, Rer1, Apobec2, Ndufa1, Arl6,
Ppib, Ybx1, Ostc, Pdzk1ip1, Mpc2, Ctsh, Aasdhppt, Prdx4, Bsg, Sar1a, Yars2, Ndufs6, Txndc17, Tmem258, Chchd2, Clic1, Fundc1, Mettl9, Srd5a1, Spryd7, Mme, Lurap1l, Fahd1, Pcmt1, Calm2,
Ccdc124, Selenot, Polr3k, Rpl30, Tmem256, Tuba4a, Dnajb1, Cript, Tmem242, Lamtor4, Mrpl42, Fbxo8, Coa7, Fmc1, Polr2g, Ldha, Ccdc91, Adh5, Prdx2, Rps14, Mkks, Scfd1, Miox, Gatb, Ninj1,
Sdf2, Ndufs8, C1galt1c1, Calml4, Dcps, Ndufb3, Bcap31, Mrpl36, Tmem70, Elof1, Vps45, Uqcr11, Cops5, Vps35, Psma2, Nus1, Slirp, Calm3, Rpl32, Mrpl46, Sdhd, Tmx2, Mien1, Csrp2, Tomm5,
Trappc1, Gtf2f2, Rplp1, Aadac, Idh1, Cox14, Mrpl30, Rpl26, Oaf, Dpy30, Sec61b, Rps19, Nop10, Tor2a, Snrpb, Dgcr6, Mea1, Rpl7l1, Cyb5a, Tmem216, Afg1l, Psmb1, Fars2, Taf9b, Cfl1,
Wdpcp, Anks4b, Rps4x, Pfdn2, Elob, Rabac1, Derl1, Eef1akmt1, Micu1, Tmem222, Tomm7, Ndufv3, Fam162a, Nme6, Tmem41a, Cdpf1, Bdh2, Ndufc1, Ube3a, Ndufb2, Lamtor2, Med28, Rpl37a, Gpx4, Nnat,
Tmx1, Comt, Ift20, Ccdc51, Mrpl45, Vti1b, Psmd6, Commd6, Acot13, Mrpl40, Chmp6, Mcee, Rps27l, Snx6, Psmd5, Bet1, Dph3, Tmbim4, Krcc1, Ndufaf8, Msmo1, Cops3, Sdhaf1, Rpp21, Tmed6,
Cops9, Stx8, Cenpx, Selenom, Timm22, Slc35a1, Acot9, Yif1b, Trappc4, Smu1, Ndufa11, Tbcb, Cstb, Sec22b, Uqcrq, Rnf7, Uqcrfs1, Ethe1, Eif3i, Nit2, Uqcrb, Atraid, Ywhaq, Ndufa13, Tubb2b,
Pter, Ap1s1, Mrps18c, Mal2, Hspe1, Mrpl54, Hoxb7, Dleu7, Akr1a1, Fbxo36, Acmsd, Sem1, Prdx3, Atg5
